cytoplasmic stress granule
Homo sapiens, Harmonizome dataset COMPARTMENTS Curated Protein Localization Evidence Scores

A dense aggregation in the cytosol composed of proteins and RNAs that appear when the cell is under stress. (Gene Ontology, GO_0010494)

Set type: cellular component
Association: protein-cellular component associations by integrating evidence from manual literature curation
Measurement: association by literature curation

Genes (32):
EIF4E ATXN2 MBNL1 LSM14A RBM4 LARP4B PABPC1 ZFP36 IGF2BP1 ZNF66 TIA1 DDX3X YBX1 LIN28A DDX6 DDX1 PABPC4 ATXN2L GRB7 CAPRIN1 NANOS3 OGFOD1 TIAL1 EIF2S1 CIRBP
PUM2 STAU1 RC3H1 G3BP1 FMR1 PQBP1 KHSRP
